Organism: Homo sapiens
Source: DISEASES (Jensen lab), knowledge channel; confidence from 1 to 5

Genes annotated directly (1):
- MAGED2 (MAGE family member D2): confidence 4, UniProtKB-KW

Genes annotated directly: confidence 5, MedlinePlus (5):
SCNN1B, CLCN5, OCRL, SLC12A3, SCNN1G

Genes annotated directly: confidence 5, MedlinePlus | confidence 4, UniProtKB-KW (5):
BSND, CLCNKA, CLCNKB, KCNJ1, SLC12A1

Further genes annotated to more specific terms (5):
- SLC7A9 (solute carrier family 7 member 9)
- SLC6A19 (solute carrier family 6 member 19)
- SLC3A1 (solute carrier family 3 member 1)
- LRP2 (LDL receptor related protein 2)
- BCS1L (BCS1 ubiquinol-cytochrome c reductase complex chaperone)

Term: renal tubular transport disease
Genetic defects in the selective or non-selective transport functions of the KIDNEY TUBULES.
Identifier: DOID:447
Synonyms: inborn renal tubular transport disorder; Kidney Tubular Transport, Inborn Error; Kidney Tubular Transport, Inborn Errors; Renal Tubular Transport Errors; renal tubular transport, inborn error; renal tubular transport, inborn errors
Parent terms: is a kidney disease; is a inherited metabolic disorder
Child terms with annotated genes: Gitelman syndrome (2); Liddle syndrome (2); Dent disease (2); Donnai-Barrow syndrome (1); oculocerebrorenal syndrome (1); Bartter disease (6); Renal Aminoacidurias (4)
